GO term: anterior neural plate formation
Species: Danio rerio
Database: Gene Ontology annotations
Description: The formation of anterior end of the flat, thickened layer of ectodermal cells known as the neural plate.
Identifier: GO:0090017
Parent terms: is a anatomical structure formation involved in morphogenesis; part of neural plate formation
Aspect: biological process
Evidence codes: IMP mutant phenotype

Genes annotated directly (1):
- htt (huntingtin): acts upstream of or within, IMP PMID:19797250
